Organism: Danio rerio
Source: Gene Ontology annotations
Aspect: molecular function
Evidence codes: IEA electronic annotation

Genes annotated directly: enables, IEA (4):
si:dkeyp-104f11.4, si:dkey-224k5.13, si:dkey-54i3.2, si:dkey-23a17.3

GO term: triplet codon-amino acid adaptor activity
The codon binding activity of a tRNA that positions an activated amino acid, mediating its insertion at the correct point in the sequence of a nascent polypeptide chain during protein synthesis.
Identifier: GO:0030533
Parent terms: is a mRNA binding; is a molecular adaptor activity
